Organism: Mus musculus
Source: CellMarker 2.0
Tissue: Lung
Condition: HPV-driven malignancy

Marker genes (3):
- Cd3e (CD3 antigen, epsilon polypeptide): reported as CD3; experiment (PMID 30770349)
- Cd4 (CD4 antigen): experiment (PMID 30770349)
- Foxp3 (forkhead box P3): experiment (PMID 30770349)

Cell type: Regulatory T(Treg) cell, Lung, HPV-driven malignancy
Cell Ontology: CL:0000815
Papers: ATR inhibition potentiates the radiation induced inflammatory tumor microenvironment. Clinical cancer research : an official journal of the American Association for 2019 (PMID 30770349)
